Organism: Caenorhabditis elegans
Source: Gene Ontology annotations
Aspect: molecular function
Evidence codes: IBA biological aspect of ancestor; IEA electronic annotation; IMP mutant phenotype

Genes annotated directly (2):
- ulp-4 (Ubiquitin-like protease 4): enables, IMP (has input atfs-1) PMID:30642431
- mab-10: enables, IMP PMID:21862562; IEA; IBA

Genes annotated directly: enables, IEA (18):
C29F9.5, C29F9.6, cbp-1, cbp-2, dpy-22, E01B7.2, F22F1.3, let-19, let-49, mdt-10, mdt-11, mdt-15, mdt-19, mdt-20, mdt-22, mdt-31, mdt-6, sepa-1

Genes annotated directly: enables, IBA (21):
akir-1, baz-2, camt-1, ccar-1, dpff-1, fust-1, gon-4, ham-3, hmg-12, ldb-1, leo-1, lsy-12, mdt-21, mys-4, phf-10, pqn-51, rad-54.L2, swsn-2.2, tag-294, tcer-1, xnp-1

Genes annotated directly: enables, IEA; IBA (5):
mdt-8, mdt-17, mdt-18, mdt-4, rgr-1

Further genes annotated to more specific terms (74):
ada-2 athp-1 attf-5 bar-1 bra-1 bra-2 bro-1 C05C9.3 C16C10.4 C18B2.4 cir-1 crtc-1 ctbp-1 egl-27 ekl-4 eya-1 F10E7.11 F28F8.7 fog-3 glp-1 hcf-1 hda-1 hda-2 hda-3 hda-4
hlh-10 hmp-2 hsb-1 K04C2.2 lin-40 lpin-1 mbk-1 mec-3 miz-1 pag-3 phf-32 picd-1 pop-1 pos-1 pqn-21 pqn-73 pygo-1 rcor-1 saeg-1 sam-10 sea-2 sel-8 set-16 sin-3 sir-2.1
sir-2.4 sma-3 sma-9 sna-1 snfc-5 spr-1 sys-1 T01C3.2 T07F8.4 T13F2.2 taf-6.1 taf-6.2 taf-7.1 taf-9 tag-342 unc-130 unc-37 uri-1 vhl-1 wbp-2 wrm-1 Y105C5A.1 Y73E7A.1 yap-1

GO term: transcription coregulator activity
A transcription regulator activity that modulates the transcription of specific gene sets via binding to a DNA-binding transcription factor at a specific genomic locus, either on its own or as part of a complex. Coregulators often act by altering chromatin structure and modifications. For example, one class of transcription coregulators modifies chromatin structure through covalent modification of histones. A second class remodels the conformation of chromatin in an ATP-dependent fashion. A third class modulates interactions of DNA-bound DNA-binding transcription factors with other transcription coregulators.
Identifier: GO:0003712
Synonyms: transcription cofactor activity; transcription coreceptor activity; transcriptional co-regulator
Parent terms: is a transcription regulator activity
Child terms with annotated genes: transcription coactivator activity (48); transcription corepressor activity (40)
